Organism: Homo sapiens
Source: Harmonizome dataset COMPARTMENTS Text-mining Protein Localization Evidence Scores
Set type: cellular component
Association: protein-cellular component associations from automated text-mining of biomedical literature
Measurement: association by text-mining

Genes (1650):
APOB, CRP, INS, ALB, CD4, F2, SERPINC1, APOE, CD79A, LPA, APOA1, IGF1, F3, FTH1, FTL, PLG, FN1, MTOR, COG2, TF, AKT1, IGFBP3, VWF, TP53, LPL,
TNF, PLAT, CD34, CDH1, IL6, F8, GFAP, TGFB1, DNAH8, LDLR, TPM1, IGFBP1, F7, ENO2, ESR1, CETP, SERPINE1, ICAM1, IGFBP2, HBA2, SOD2, HP, IL1B, HBA1, ITGA2B,
HPR, SERPINF2, HLA-B, MAPT, CASP3, APOA2, CALM1, CALM2, CALM3, SCARB1, CSN1S1, MAP2, NES, CD40, PON1, LCAT, CD86, ALPP, ALPG, ALPL, TSC2, SRC, DECR1, TUBA1A, MB,
APOC3, EIF4E, NOTCH1, JUN, LEP, SYP, CD68, F5, PROS1, PRKN, DES, VCAM1, TNNT2, ACE, IL2, CTRL, MGAM, HSPA4, PCNA, H3-3B, H3-3A, CAT, H3-7, MYLK, EIF4EBP1,
HMGCR, PRKDC, VCL, IGFBP5, CDK5, IL4, HNRNPC, CDKN2A, RNASEH2A, TFRC, CCL2, MBP, SEBOX, OLR1, ITGAM, CALD1, HNRNPDL, GOT2, MYH6, SELP, CD36, DMD, EGFR, CD44, NGF,
RAC1, CCND1, RAC3, HSP90AA1, SCARB2, H2AC18, H2AC19, CDC42, ATM, GSN, H2AC20, CD80, RPS6KB1, CD40LG, MAP4, LYZ, GOT1, NFKBIA, ABCA1, EIF4G1, TLR4, CP, SHBG, ERBB2, CDH2,
NLRP3, IFNA1, CARD17P, DNM2, EIF2S1, FBLL1, ACTG1, FGF2, CSF2, THBD, NOS3, RPS6, PCSK9, CASP8, KRT8, GPX1, KRT7, HFE, FBL, FOS, MDM2, TSPO, NEFH, VEGFA, MMP9,
MYOG, MYOD1, CDK2, STAT3, CFTR, HRAS, SMAD2, BAX, GPX4, GPX5, CDK1, SELE, MCM7, EPO, HBE1, DCTN1, SMAD4, CDKN1A, ACTB, NCAM1, AURKB, EEF2, KRAS, ITGB3, PPARG,
NDUFA1, XRCC6, IL10, VIM, CDK4, AMH, RPTOR, GSTA1, GSTA2, PTEN, GSTA4, GSTA3, SKP1, THY1, AFP, PPBP, KNG1, BRCA1, TNNI3, NEFM, CDC20, PGR, PTH, B3GAT1, TH,
TTN, MPO, MMP2, HBB, POMC, MTTP, GCG, NR3C1, PLA2G7, SMAD3, MRE11, AR, TNFSF10, EEF1A1, DAG1, MYO5A, APP, PSEN1, FOXP3, MCM2, LIG4, KRT5, PTPA, FCGR1A, KRT14,
GAPDH, PLK1, HDAC9, XRCC4, ARPP21, INSR, TERT, PFN1, PARP1, RICTOR, AGO2, KRT18, CD19, CREB1, GGT1, CTNNB1, B2M, TTR, PTGS2, CCR5, PFN2, CCNB1, CUL1, BFSP2, GLB1,
BMP2, CXCL8, STAT1, BIRC5, CD5, BMP4, INHA, BDNF, TLR2, HLA-A, HSPD1, C5AR1, CALCA, RAD51, TNFRSF1A, PFN4, UBE2H, DLL1, F12, KLK3, SCN2A, CD59, HAMP, PLA2G1B, TJP1,
BUB1B, ITGA2, DICER1, TG, IGFBP6, BCL2L1, HIF1A, IL1A, RBFOX3, PLTP, SKP2, NELFCD, F9, RHEB, SMARCA4, FMN1, GJA1, IGF2, C3, DDX19B, MAP1B, BMPR2, CDK9, TAC1, BCR,
LIPC, H4C3, H4C2, H4C1, H4C6, H4C5, H4C4, H4C12, H4C11, H4C9, H4C8, RAD50, H4C15, H4C14, ABCB1, H4C13, H4C16, GLUL, EZR, GNRH1, HBG2, PF4, TRAC, HLA-C, CALB2,
KRT20, MAPK8, ANXA5, FGF1, SEPTIN5, H2AX, PXN, KIF11, JAK2, CXCL10, IGF1R, IRS1, CASP9, PLAU, CDH5, FASLG, PSMD4, GSK3B, ELANE, SUCLG2, NCSTN, ITGA4, TSC1, HBD, MYD88,
FST, SYK, RHO, CYP7A1, TAT, CIITA, REN, PTPRC, APAF1, APOH, HNRNPA1, SMARCA2, PABPC1, FGB, PAPPA, LTF, SST, APOBEC3G, REL, CHEK1, BACE1, DNAH9, MTHFR, EDN1, TOP1,
AHR, CS, TFPI, DCX, ACHE, G6PD, FADD, HNRNPA2B1, PROM1, TNC, FLG, EIF4B, DNTT, MLANA, MSN, CHGA, KCNJ11, IRF1, NPPA, CDKN1B, IGHV3-30, CTTN, GDNF, CALR, ADCY2,
AIF1, MYL12A, CCL3, CDC6, LCK, HSPA8, NGFR, IKBKB, GRB2, CYGB, CAV1, FASN, LAMB2, PDGFB, CCNT1, PRC1, S100B, TNFRSF1B, NUMA1, SNRNP70, ACP3, FSCN1, FGG, RAC2, SPP1,
PSMB10, PKM, IL2RA, CRYAB, HDAC1, CTLA4, UBE2S, EDA, DSP, WT1, MYDGF, AICDA, CBS, FGA, BCL2L11, APH1A, NSF, DYNLL1, SMAD7, BUB1, ZHX2, XPO1, IRF3, BMI1, PRF1,
CD38, PSENEN, FBXO32, NRAS, DYNC1H1, HMOX1, RDX, RAD52, CD276, HLA-DRB1, GSR, APOA5, CXCL12, FYN, ODC1, KRT19, PLEK, EZH2, KITLG, APOC2, POLI, XIAP, H2AB2, ZEB1, MSH2,
VASP, TXN, JUP, UBE2K, NOX4, SRP54, PPARA, ABCC8, EIF2AK3, BRCA2, NOX1, MYO6, MAPK3, NDUFAB1, H2AB1, DNAH5, HDAC6, MYH9, CLIP1, PPP1R12A, IVL, CREM, RPL11, CPB2, RETN,
RELA, BGLAP, ANK1, SNRPA, ABCG1, IL23A, OCLN, SPX, DLD, MACROH2A1, SLK, CD55, MAPK14, SELL, CD83, IFNB1, H2AC8, H2AC4, KRT86, ALK, H2AZ2, BMP7, PTPN11, MACROH2A2, PKLR,
KRT1, TRIM21, CD69, ITGAL, RFC2, H2AJ, H2AC17, H2AC12, H2AC14, H2AC7, SREBF1, CDKN2D, CD79B, CR1, H2AC11, TLR3, AQP4, IL5, INCENP, TNFSF13B, MEFV, TLR9, USF1, RAG2, BMPR1A,
MYC, ELAVL1, F2R, SERPIND1, UTRN, RB1, KDR, ERVW-1, WAS, MOG, CST3, SAA1, DNAH14, DNAH12, TGM4, CANX, CENPE, CNTF, CALB1, NOG, MYF5, COPS5, MYH11, PRL, LYN,
IL18, VLDLR, BAG1, RPS19, IL12B, PTBP1, NUCLEOLIN, CTSB, CDSN, FLNA, ATR, PAFAH1B1, SHH, NME2, FLT1, MBTPS1, CD163, TGFBR2, CYP1A1, CAST, EIF5, VHL, NEFL, SULT2A1, LGALS1,
PVALB, MYH7, HNRNPK, RFC1, HPRT1, CTSD, S100A9, NPR1, TAGLN, SMN2, GHR, NEB, BTK, NPS, APOA4, DHFR, BCHE, UQCRFS1, FANCD2, EIF2AK4, SREBF2, CXCL9, SIRT1, KRT81, FCGR2A,
HTT, RALA, TRAF6, FCGRT, MYBPC3, VIP, IFNG, TLR7, SRSF1, MLH1, CCR7, PTTG1, LGALS3, NGDN, RBX1, INA, KRT10, SGCA, SOX2, MET, GHRL, IL12RB1, ITGA6, BAG2, FUT4,
RFC5, OGDH, CYBA, CHAT, CBL, FBXW7, IL1RN, RFC4, PPIF, LAP3, GUCY2C, HNF4A, RFC3, CDT1, NPY, S100A4, ESR2, EEF1A1P6, CHD1L, STX1A, ESPL1, CDK6, LY96, CCN2, IRF7,
DPP4, BECN1, SGCD, LGALS4, AXIN1, PYGL, PYGM, CA2, ATF4, PDGFRA, PYGB, U2AF2, ANXA2, TIMP1, RNASE1, PIK3CA, FKBP4, FSCN2, PTPN3, HSP90B1, GATA4, AGO1, STK11, DDB1, EGR1,
FUS, PIK3C2A, BCL2, VCP, CTNND1, PAX2, APC, PRNP, TBX21, STMN1, SLC25A16, TBP, GRM5, NF1, RO60, RIGI, ACTA1, MYO1A, COA8, SMARCB1, ASRGL1, TNFRSF11B, CCL5, SNORA29, GNAQ,
TGFBR1, PAK1, XBP1, RPL5, KAT2B, GAP43, MYBPC1, APOC1, TGFB2, SERPINA1, EWSR1, MYB, CUL3, SMAD5, IFNA2, DCTN2, SRSF2, H2BC1, GGT2P, ITGA5, MMP1, EBI3, RAG1, CNTLN, RPS6KA1,
ITGB2, H2BC7, H2BC4, MMUT, THBS1, PFKM, FDPS, FSCN3, H2BC5, CENPC, NANOG, H2BC26, H2BC18, H2BC9, FLT3, F10, MSTN, NT5E, VAV1, CREBBP, CRYZ, CHRNA4, MUC1, ACO2, RAD21,
FOXO1, LRP5, ARF1, LAMB3, NPM1, LIPG, PCNT, SMC3, SRF, BUB3, MDH1, IDH2, RNF31, EMP2, NTF3, HMGA2, ID1, UBE2N, PGF, KRT16, SOCS3, GATA3, JAK1, DNMT3B, RPS3,
JAG1, CD9, TIA1, LMNA, GMNN, CUL5, IL7R, RET, CD99, RACK1, NUP153, COX5A, MCM4, UBA52, MIF, ELOB, MDH2, CCR2, NAMPT, RUNX2, NPC1, PON2, TPI1, YME1L1, NME1-NME2,
KRT17, EIF2S2, ATIC, YY1, IQGAP1, EIF2B5, ZEB2, YBX1, HSF1, UBB, MYL2, BCL6, SERPINE2, PCLAF, DDIT3, TYR, RHD, GAD2, PTMS, CLEC2B, NKX2-1, IL3, TPX2, MX1, ADA,
IGFBP4, IGFBP7, CDC45, MSH6, DDIT4, PPIG, IL6R, CLEC3A, DNASE1, CLEC10A, MCM3, DBF4, TCHH, OGT, P4HB, PSMB5, ELOC, ITGB4, CD63, TAP1, VDR, UBE2D2, PLS1, CDK7, IL7,
SLC1A2, CDC16, UBE3A, NOS2, XPA, YWHAQ, PTGER4, ADSS2, IRF2, RIPK1, PPIA, EPS15, PSME3, SFTPB, CDC7, STAU1, HRG, FANCA, CCK, GC, COL17A1, ALLC, CXCL1, MAG, ERCC1,
SEC61A1, NUP98, SNAP91, SRP19, UBTF, LAMP1, CTSS, MYO1C, TNS1, RPS27A, LATS1, FCGR2B, STAT6, TERF1, COG1, HMGB1, GAN, RGS4, PLCG1, PSMD14, DROSHA, ABCG2, ADRB2, ILK, FCN2,
CDA, PTPN12, RPS14, CDC14A, MYO1E, CCND3, IL27, TYMS, XPC, MVP, THPO, CD27, NXF1, SLC2A1, HEXIM1, LRP2, RPL3, NSG2, BMP6, PSEN2, ENO1, VPS4A, KIT, PIWIL1, IKBKG,
PKN1, NDUFB11, OLIG2, RANBP2, TSG101, CD46, HK1, CDC27, CENPV, MADCAM1, SGCG, SHMT1, PTCH1, ACKR1, TCF3, RAN, AHSG, CLU, NDUFS4, PTPRD, PGK1, DNAJB1, RAE1, NDUFS7, CNR1,
G3BP1, ACTN4, KLRK1, LIFR, NID1, SERPINH1, LALBA, CDC34, ESAM, FGFR1, MYH2, HDAC2, SMN1, ARF6, CKAP5, LIG3, MMP3, RPL22, NDUFA5, SPAST, MIB1, IFNGR1, ASXL1, DIABLO, SP1,
CUL2, BCL10, PIGA, ITGB1, AVP, CD1D, ATF6, AIFM1, ANXA1, RAF1, CFP, NPHS1, CD22, AP2M1, CD58, SCARF1, FSHR, NOTCH4, PAX7, FES, MAPK1, BIRC2, SYN1, DDX6, EPCAM,
CNOT1, CEL, RPL7, KIF23, HLA-E, EPB41, TRH, CD24, TWIST1, SQSTM1, HPX, TAPBP, KLKB1, MARCKS, CSH2, ADAMTS2, RING1, HNRNPD, SCD, IL17A, PI3, MCM6, CSNK2A1, LIMK1, TRPV1,
EIF5A, HLA-DMA, MYBPC2, FKBP1A, CKM, SCGB1A1, PDHX, NFKBIB, SIAH1, FLNC, ADM, COIL, MMP14, KAT5, LEPR, NIPBL, IRF4, LAMC2, CCL4, SMAD6, SAMHD1, KRT13, ARRB1, ANGPTL3, EIF5B,
CAPN2, LAMA2, COL7A1, RBP4, PKD1, GZMB, CSH1, DDX47, HNRNPL, LIG1, SPARC, IDO1, SAG, ACVR2A, IMPDH1, AP1M2, KRT6A, PRPF19, VPS35, NDC80, MYH1, PLOD1, FBXL20, GTF2B, TIMP2,
RPL10A, PON3, CDC25A, NEXN, ATG5, GAST, ANLN, MALT1, GPR162, PARD6A, CD81, KLRA1P, DUOX1, SDC2, GLI1, RASA1, EPOR, SETD1A, LPO, DYNLT1, BMPR1B, POMP, KIF5B, PDC, UBC,
EEA1, ZKSCAN7, RPS12, MARK2, SYNM, ERN1, TRAF3, IFNL3, EXO1, APOD, RPLP0, MNX1, CYP2E1, SAR1A, SIRT2, SORT1, CENPS, CLDN7, CFL1, RPL13A, CLDN1, PPP4C, PNP, EDNRA, PSMC6,
AGER, F13A1, FGF7, ATP12A, NBPF10, MUC5B, DBN1, PAX5, ATP4A, SERPINB6, MCM5, RPS2, SERPINA4, JAG2, NFAT5, IRS2, ATF3, KRT9, C1S, C4A, NEDD4, RAB1B, SEPTIN7, LRP6, MCM8,
EXOC7, CXCR2, GTF3A, PPP2CA, GH1, MYLK3, KIF4A, MYCN, ERBB3, ISG15, GUSB, STMN2, MYO7A, NUP214, UBD, CLCA1, ID2, TRADD, RPA2, ZW10, RAP2B, STAT2, UPF1, CCND2, CFH,
CENPF, PNPT1, DNMT1, DSG3, PDPN, S100A8, ERCC4, SH2D3A, ACVR1B, RASSF1, CADM1, STAT4, FGFR2, ARF3, KRT4, NFIX, DCN, MAPK9, TAF8, GNA11, GAL, IL15, PMS2, SMUG1, DSG1,
PHB1, NUMB, IGF2R, RPL4, CXCR4, UNG, BANF1, GABBR1, TPM2, SERPINB1, PDGFRB, PAX6, RPL32, TRIM5, FOXM1, JUND, PAX3, CYP3A4, NOTCH2, PRTN3, PNLIP, MKNK1, LEF1, CDCA8, MYO1B,
RAD23B, RELB, FEN1, LDHB, NLRP1, CD33, BIRC3, CENPB, AKR1B1, MMP10, NFIC, FDFT1, ADRM1, PER2, PDHA1, SHMT2, CDC25C, CABIN1, KIF2C, RPS17, IRF5, TUBB, TMSB4X, CUL4A, RPL10AP3,
SDC1, SRP9P1, SRP9, GHRH, RUNX1, SLC1A3, SRRM1, LTA, DKC1, EXOC2, RHCE, ROCK1, TYK2, CRH, GRIA1, NEUROD1, ERCC2, GRP, SELPLG, CD47, CSN2, TPR, TGFB3, RBPJ, SERPINA5,
CYBB, SMTN, ULK1, ABCG5, NPPB, MCAM, RELN, SOX9, CD3G, NOX5, NRG1, LOX, GPX2, NPC1L1, BGN, RGS2, DAB2, MECOM, MKI67, KNL1, PPP1R14A, NOTCH2NLA, CXCR3, ABCG8, USP14,
ITGAE, SNAP23, DUOX2, RRM1, GNA15, CA4, ARL6IP5, RNASEL, ADK, HM13, NTS, NEDD4L, WNT3A, CD74, TMOD4, CTSL, CCL13, KLF10, TYRO3, CLCA2, TPP2, FBXO5, OSM, JAK3, LCP2,
TARDBP, LDHA, NUTF2, TPO, NME4, LORICRIN, AIM2, ZYX, PLK2, NLRC4, PSMA7, SUPT5H, CFLAR, BRD4, AGT, UBA1, LCN2, CYP2B6, KCNJ8, KLRD1, ARHGAP1, KLF4, SUZ12, MECP2, HEY1,
SGK1, KRT2, TICAM2, BARD1, KIF1A, GP1BA, NR1H4, SRPRA, DCP2, RARA, SDF4, ASPM, GIP, FMR1, HCK, NSMF, NOTCH3, GOLPH3, HDAC3, CENPA, ARRB2, ASCL1, EIF6, PPY, ATP11A,
TOP3A, PEBP1, AKT2, CDK8, PTHLH, MYF6, AURKA, XRCC2, SNRPD1, MMP7, IDE, HLA-G, RFX5, HGF, CD209, ANO1, POT1, MAP2K1, LSM1, TRIM37, HSPB1, PDCL, ITGAV, PTPN1, SP6,
TKT, MRAP, MUS81, MYL3, SRY, TPT1, CLCA4, NME3, POLM, PSMD10, ANGPTL4, S100A6, SFTPC, ID3, CAMK2G, ERBB4, GSTM1, GRIN2B, MEF2C, TGM2, MYO10, FANCC, SLC5A7, NR3C2, RLBP1,
RFX1, SMO, XRCC3, KLHL2, TOMM40, MLST8, CD3D, TNFRSF10B, MTA1, ATRIP, SNRNP200, GALC, RAB8A, PML, SUMO2, AMPH, ATXN3, DLK1, PLGLB1, SLBP, PLIN2, NHP2, MYOT, APOM, TINF2,
PPP1CA, TNFRSF6B, CAND1, CRK, CASK, USH2A, IRF6, SERPING1, TPM3, AKAP13, MIR21, GPR176, TNFSF11, YIPF1, CD247, CD52, RGPD3, PHF1, WARS1, CYP26A1, CTSC, AQP2, CHD4, TNFRSF18, SMARCA5,
IL13, TOPBP1, WRN, MAPRE1, ELP1, TSKU, SLC3A2, ARHGEF1, CDKN1C, BCKDHB, RARS1, ROM1, ADAM10, SMARCC1, CD151, CISH, SETD2, ICAM3, TXNL4B, MYEF2, KHDRBS1, NEDD8, PIK3C3, AMFR, MRC1,
SEPTIN9, CHMP4A, FCN1, C1R, SOAT1, MDC1, PGM1, OXSM, MME, ALYREF, HMGA1, PDIA3, CAV3, TTL, KLRC1, SMAD9, MYOCD, PSMB8, SSPN, SYT1, NONO, WEE1, DKK1, IDH1, ADORA1,
LRPAP1, HNRNPU, CDK5R1, TUB, VCAN, KIF3A, ACTR2, EIF2AK1, FCER2, ITGB7, CTCF, TACC3, CXCL16, NECTIN1, STXBP1, IL27RA, PDSS1, RPS8, SUMO3, NTSR1, SOS1, PRDX2, SGCB, CARTPT, MCF2,
TFE3, CCL20, DYSF, PCDH8, PSMA2, STN1, CPSF1, SAA2, XRCC1, FBP1, AGTR1, LBP, TSLP, HSD3B1, MBL2, GLDC, TNFRSF14, PLA2G2A, NHERF1, CSK, NFIB, TAF1, EFNA5, S1PR1, CMA1,
SGO1, MGP, NDUFS8, NPLOC4, CYP1A2, CHFR, ADAMTS13, SEMA3A, DHX8, IRAK1, PIK3CG, CD70, DEPTOR, POLL, NDUFS3, SRP72, OPRM1, RNASE3, PLP1, CIB1, MTR, ITGB8, MMP8, BCKDHA, CNP

Gene list: macromolecular complex
A stable assembly of two or more macromolecules, i.e. proteins, nucleic acids, carbohydrates or lipids, in which the constituent parts function together. (Gene Ontology, GO_0032991)
